cellular copper ion homeostasis
Homo sapiens, miEAA, miRPathDB GO Biological process mature

microRNAs (4):
- hsa-let-7a-2-3p
- hsa-let-7g-3p
- hsa-miR-5688
- hsa-miR-495-3p
